Organism: Homo sapiens
Source: Rat Genome Database disease ontology annotations
Evidence codes: IAGP association of genotype and phenotype; IEP expression pattern; ISO sequence orthology

Genes annotated directly (4):
- HNF4A (hepatocyte nuclear factor 4 alpha): IAGP PMID:17407387; ISO PMID:19435144
- IGF1 (insulin like growth factor 1): IEP PMID:17113804
- IGFBP3 (insulin like growth factor binding protein 3): IEP PMID:17113804
- LIPC (lipase C, hepatic type): ISO PMID:10600655

Further genes annotated to more specific terms (7):
NF1 DIS3L2 RNF135 CTR9 TRIM28 DIS3 NYNRIN

Disease: Fetal Macrosomia
A condition of fetal overgrowth leading to a large-for-gestational-age FETUS. It is defined as BIRTH WEIGHT greater than 4,000 grams or above the 90th percentile for population and sex-specific growth curves. It is commonly seen in GESTATIONAL DIABETES; PROLONGED PREGNANCY; and pregnancies complicated by pre-existing diabetes mellitus.
Identifier: DOID:9002427
Synonyms: Fetal Macrosomias
Parent terms: is a gestational diabetes; is a Pregnancy in Diabetics; is a Fetal Diseases; is a Diabetes Complications; is a Birth Weight
Child terms with annotated genes: chromosome 17q11.2 deletion syndrome (2); Perlman syndrome (5)
